# GOBP_POSITIVE_REGULATION_OF_BONE_RESORPTION

Organism: Mus musculus
Source: MSigDB 2026.2.Mm, GO biological process

positive regulation of bone resorption

Members (26):
Def8, Ltbp3, Syk, Lrp6, Rufy4, Spp1, Src, Itgb3, Tmem64, Itgb1, Mc4r, Fcgr4, Ptger4, Ahsg, Plekhm1, Tnfsf11, Oscar, Adam8, Tnfrsf11a, Egfr, Car2, Fshb, Prkca, Dlk1, Dcstamp,
Idua

Exact source: GO:0045780
